Organism: Homo sapiens
Source: MSigDB 2026.2.Hs, GO biological process

Members (743):
ABAT, ABHD2, ACE, ACE2, ACR, ACRBP, ACRV1, ACTL7A, ACTL9, ADAD2, ADAM18, ADAM2, ADAM28, ADAM29, ADAM7, ADAMTS16, ADCY10, ADCY7, ADGB, ADGRG2, ADNP, AGFG1, AGFG2, AGRP, AKAP4,
ALKBH5, AMH, ANG, ANGPT2, APOL2, APP, AR, ARMC12, ARMC2, ARMC3, ARRDC5, ASZ1, ATP2B4, AVP, AVPR1A, AXDND1, AZIN2, BAG6, BBOF1, BBS2, BBS4, BCKDK, BCL2L10, BCL2L2, BIRC3,
BMAL1, BMP15, BMPR1B, BNC1, BPY2, BPY2B, BPY2C, BRCA2, BRD2, BRDT, BRME1, BSG, BSPH1, BTBD18, C14orf39, C1orf146, C3orf62, CA12, CABS1, CABYR, CALR, CASP2, CASP3, CATSPER1, CATSPER2,
CATSPER3, CATSPER4, CATSPERB, CATSPERD, CATSPERE, CATSPERG, CATSPERH, CATSPERQ, CATSPERT, CATSPERZ, CBY3, CCDC136, CCDC146, CCDC159, CCDC178, CCDC181, CCDC28A, CCDC34, CCDC38, CCDC42, CCDC62, CCDC63, CCER1, CCIN, CCNA1,
CCNB1, CCNI, CCNY, CCNYL1, CCR6, CD9, CDK16, CDY1, CDY1B, CDY2A, CDY2B, CDYL, CELF1, CELF4, CEP128, CEP131, CEP57, CETN2, CFAP157, CFAP20, CFAP206, CFAP43, CFAP44, CFAP47, CFAP53,
CFAP54, CFAP58, CFAP61, CFAP65, CFAP69, CFAP91, CFAP97D1, CFTR, CGA, CGB3, CGB7, CHD5, CHN2, CIB1, CIBAR1, CLOCK, CNBD2, CRISP1, CRTAP, CSNK2A2, CT55, CTCF, CTCFL, CTSH, CUL4A,
CUL4B, CXADR, CYLC1, CYLC2, CYP1A1, CYP26B1, DAZAP1, DAZL, DCAF13, DCAF17, DCST1, DCST2, DDB1, DDX25, DDX3X, DDX3Y, DDX4, DDX6, DEAF1, DEDD, DEFB1, DEFB118, DHH, DHX36, DIAPH2,
DIRAS3, DKKL1, DLEC1, DMC1, DMRT1, DNAH1, DNAH12, DNAH3, DNAH7, DNALI1, DND1, DNHD1, DNMT3L, DPY19L2, DPY19L2P2, DRC7, DRC9, DRD1, DSG1, DSP, DUSP13B, DYNLL1, DZIP1, E2F1, EDDM3A,
EDN1, EDNRA, EDNRB, EFCAB9, EGR1, EIF4G3, EIF5A2, ELL3, ELSPBP1, EMP2, EPC1, EQTN, EREG, FAM170A, FAM50A, FAM9A, FAM9B, FAM9C, FBXO47, FER, FER1L5, FIGLA, FIGNL1, FIMP1, FKBP6,
FMN2, FNDC3A, FNDC8, FOXA3, FOXJ1, FOXJ2, FOXJ3, FOXL2, FREY1, FSHB, FSHR, FSIP2, FXR1, GABRB1, GABRB3, GALNTL5, GARIN1A, GARIN1B, GDF9, GGN, GGT1, GHRL, GHSR, GJA1, GK2,
GLI1, GLIPR1L1, GMCL1, GMCL2, GNRH1, GPX4, GPX5, H1-1, H1-6, H1-7, H1-9P, H2BC1, H3-4, HAS2, HAVCR2, HCN1, HERC4, HERPUD2, HOATZ, HORMAD1, HOXA10, HPGD, HROB, HSF2BP, HSF5,
HSPA2, HYAL3, IFT20, IFT25, IFT27, IFT81, IFTAP, IGF1, IGF2, IGF2R, IHH, IHO1, IL12B, ING2, INHBA, INHBB, INSL3, IQCF1, IQCN, IZUMO1, IZUMO1R, IZUMO3, JAG2, JAM2, KAT5,
KAT8, KATNAL1, KCTD19, KDM1B, KDM2B, KHDRBS1, KIFC1, KIT, KLC3, KLF1, KLK14, KMT2D, KNL1, KRT9, LARP7, LEP, LGALS9, LGR4, LHCGR, LRGUK, LRRC46, LRRC8A, LRRK2, LSM14B, LYZL4,
LYZL6, M1AP, MAEL, MAK, MAPK8IP2, MARF1, MAST2, MBD2, MCM8, MCM9, MDK, MEA1, MECP2, MEI4, MEIG1, MEIKIN, MEIOB, MEIOC, MEIOSIN, METTL14, METTL3, MKKS, MMP19, MMP2, MNS1,
MORC1, MOS, MOV10, MOV10L1, MSH6, MSTN, MTNR1A, MYBL1, MYCBP, MYCBPAP, NANOS1, NANOS2, NANOS3, NCAPH, NCOA1, NCOR2, NDC80, NDP, NDRG3, NECTIN2, NICOL1, NLRP14, NME5, NOTCH1, NOX5,
NPAP1, NPFF, NPHP1, NPM2, NPPC, NPR2, NPY5R, NR0B1, NR5A2, NR6A1, NRIP1, NSUN7, NTRK1, OAZ3, OOSP2, OPRK1, OR7C1, ORC4, OSBP2, OXT, OXTR, P2RY1, PABPC1L, PABPC4L, PAEP,
PAFAH1B1, PAFAH1B2, PAFAH1B3, PARN, PARP1, PARP2, PCDH11Y, PCNA, PCSK4, PDCL2, PDE3A, PDGFRA, PFN4, PGAM2, PI3, PIAS1, PIWIL1, PIWIL2, PIWIL3, PIWIL4, PLD6, PLN, PMFBP1, PNLDC1, POU4F2,
PPARD, PPP1R9B, PRDM9, PRKACA, PRKACG, PRKAG1, PRM1, PRM2, PRMT7, PRNP, PROK2, PRSS21, PSMA1, PSMA2, PSMA3, PSMA4, PSMA5, PSMA6, PSMA8, PSMB1, PSMB2, PSMB3, PSMB4, PSMB5, PSMB6,
PSMB7, PSME4, PTCH1, PTEN, PTGER1, PTGFR, PTN, PTPRN, PTTG1, PUM1, PYGO1, RAB24, RACGAP1, RARA, RB1, RBM46, RBMY1B, RBX1, REC114, REC8, RETN, RFX2, RGS2, RHBDD1, RIMBP3,
RIMBP3B, RIMBP3C, RNF2, RNF8, ROBO2, ROPN1, ROPN1B, ROPN1L, ROS1, RPL10A, RPL10L, RPL11, RPL12, RPL13, RPL13A, RPL14, RPL15, RPL17, RPL18, RPL18A, RPL19, RPL21, RPL23, RPL23A, RPL24,
RPL27, RPL27A, RPL28, RPL29, RPL3, RPL30, RPL31, RPL32, RPL34, RPL35, RPL35A, RPL36, RPL37, RPL37A, RPL38, RPL39L, RPL4, RPL41, RPL5, RPL6, RPL7, RPL7A, RPL8, RPL9, RPLP0,
RPLP1, RPLP2, RSBN1, RSPH1, RSPH6A, RUVBL1, RXFP2, SASS6, SBF1, SEC23IP, SELENOF, SEMG1, SEMG2, SEPTIN12, SEPTIN14, SEPTIN4, SERPINA5, SERPINF1, SH3PXD2B, SHCBP1L, SHISA6, SHOC1, SIRT2, SKA1, SKA2,
SKA3, SKIL, SLC19A2, SLC25A31, SLC26A3, SLC26A6, SLC2A8, SLC4A2, SLC6A4, SLC71A1, SLC9A8, SLIT2, SLIT3, SMARCA2, SMCP, SNRPA1, SOD1, SOFU1, SOHLH1, SOHLH2, SOX30, SOX8, SOX9, SPA17, SPACA1,
SPACA3, SPACA5, SPACA5B, SPACA6, SPACDR, SPAG11B, SPAG17, SPAG4, SPAM1, SPANXA1, SPANXA2, SPANXB1, SPATA16, SPATA2, SPATA22, SPATA25, SPATA32, SPATA46, SPATA6, SPATA6L, SPATC1L, SPDYA, SPEF2, SPEM1, SPEM3,
SPESP1, SPIN1, SPIN2A, SPIN2B, SPIN3, SPIN4, SPINK2, SPIRE1, SPIRE2, SPMAP2, SPMIP7, SPO11, SPOCD1, SPP1, SPPL2C, SRPK1, SSMEM1, SSTR1, SSX1, STAU1, STAU2, STC1, STC2, STK33, STOX2,
STRA8, SUFU, SUN5, SYCE3, SYCP1, SYCP3, TAC1, TACR1, TAF1L, TBC1D21, TCF23, TCFL5, TCP11, TCP11X1, TCP11X2, TDRD1, TDRD12, TDRD5, TDRD6, TDRD7, TDRD9, TDRKH, TDRP, TEKT3, TESK1,
TESK2, TESMIN, TEX11, TEX14, TEX15, TEX19, TGFB2, TGFB3, TGFBR1, TH, TLE6, TMED2, TMEM119, TMEM203, TMEM232, TMEM95, TMPRSS12, TNFAIP6, TNP1, TNP2, TOB2, TOP2A, TOPAZ1, TP63, TPGS1,
TPPP3, TRIM27, TRIM75, TRIP13, TSGA10, TSKS, TSSK1B, TSSK2, TSSK3, TSSK4, TSSK6, TTC12, TTC21A, TTLL1, TTLL3, TTLL5, TTLL8, TUBA8, TUBB8, TUBG1, TUT4, TUT7, TXNDC2, TXNDC8, TXNRD3,
TYRO3, UBA52, UBE2B, UBR2, USP26, USP9X, USP9Y, VCX, VDAC3, VDR, VPS13B, VPS54, WASHC5, WDR33, WDR54, WEE2, WFDC2, WT1, XRN2, YBX2, YIF1B, YTHDC2, YTHDF2, YY1, ZAR1,
ZAR1L, ZC3H14, ZCWPW1, ZDBF2, ZDHHC5, ZFP57, ZGLP1, ZMYND12, ZMYND15, ZNF296, ZNF35, ZNF541, ZNF628, ZNF830, ZP3, ZPBP, ZPBP2, ZSCAN21

Gene set: GOBP_MULTICELLULAR_ORGANISMAL_REPRODUCTIVE_PROCESS
multicellular organismal reproductive process
Exact source: GO:0048609
